Organism: Homo sapiens
Source: Harmonizome dataset Pathway Commons Protein-Protein Interactions
Set type: interacting protein
Association: protein-protein associations from low-throughput or high-throughput protein-protein interaction data
Measurement: association by data aggregation

Genes (928):
CSE1L, RBBP5, ANKFY1, KPNA2, MBD3, PSMA6, CNOT3, MED16, PAK4, CTNNA1, FHOD1, RPS18, LDLRAP1, TEX10, HSP90AB1, TUFM, GTPBP4, CDC20, PABPN1, GAPDH, DDX3X, PREPL, CTNNB1, MED17, BRCC3,
EBNA1BP2, NSUN5, PSMA5, GTF3C3, SLC7A6, SNRPB2, NPM1, GTF3C2, NUP205, STAG1, RAD21, DDX39B, NBPF8, ORC3, KIF11, TP53BP1, RPL13, UBC, MRPL45, SNRNP200, RPS25, SART1, ANLN, UBN1, XPNPEP3,
HNRNPH1, CCNT1, SRSF6, PFKM, SEPTIN7, HNRNPC, MRPS15, PSMA1, SNX12, ARF4, RBBP7, SYNCRIP, ACTR2, PUM1, YLPM1, TUBGCP2, AKAP8, PELP1, MAX, RRP12, UBE2S, CDK3, G3BP2, THOC1, RPL22,
NSF, HSPA5, PNN, TUBB3, LONP1, PHGDH, RUVBL2, RPS14, SQSTM1, METTL13, RAE1, FANCI, SEC24C, ACTR3, MRPS21, TAF15, ARFGEF2, FLNB, STAT3, PELO, MED4, RBM39, PRPF6, COPA, PARP1,
PSMC4, PRPF8, DOCK8, RBBP4, POLR2E, RACK1, NAT10, YWHAE, PSMA8, AQR, MYBBP1A, TUBA3E, PSME1, GNA14, ABCF3, CPT1A, XPO6, HDLBP, SRSF7, DCTN2, FZR1, WIZ, CPSF7, PRPF3, MTA3,
FYTTD1, PSMA2, PKN2, SF3A2, MED12L, GATAD2B, SMC4, USP10, RIOK1, ILK, ROCK2, CDC5L, CSTF3, ARHGEF1, RPL13AP3, COPB1, PSMA7, EXOSC10, PSMC5, EIF2S3, DNTTIP1, TMPO, TRIP12, PABPC3, TRIM24,
AURKA, UNC45A, BUB1, VPS33A, SUMO1, PSMA4, CDC23, BID, CCT8, CKAP5, SCYL2, ACTN1, HSPD1, TOX4, SMC1A, VRK1, DSN1, EWSR1, RCOR1, POLR3D, SEC31B, TRAP1, SFPQ, CDKN2AIP, SNUPN,
PSME2, ZNF638, ESR2, SMARCAD1, PTBP1, PLK1, SMARCD1, LRRC59, EHMT1, POLE, GNL2, CHM, PPM1D, RPS3, PES1, TTK, INTS13, EPS8L2, UBE2C, YEATS4, DYNC1H1, HIRA, PPP5C, GSN, DOCK1,
FTH1, AHNAK, ANAPC13, KTI12, EIF3B, KRI1, RPLP0, ETF1, SMARCE1, TOGARAM1, SPEN, ERCC1, RPS19, BRD2, GIGYF1, EIF4A3, HDAC1, XPO5, HTATSF1, ARID1A, AFG2A, HNRNPA1, HINT1, CCT4, MAP2K2,
SH3KBP1, DDX23, NCOA3, DDX41, CDCA5, ATM, HNRNPA3, CDC73, MTA2, RRBP1, HNRNPAB, GOLGB1, RAD18, RBM7, PRKDC, FANCD2, MED27, RPL4, DMAP1, DDX46, SKP1, PSMB6, PSMC1, MRPS27, PSMF1,
CAPG, RPL24, SERBP1, DYNC1LI2, GTF3C5, ELF2, ARAP1, RPS9, CCNB1, DDX39A, TAF5L, UPF1, FASN, SF3A1, SF3B3, PRCC, TLN1, NRG1, LENG9, CHD4, AP3B1, RPS24, SRP68, AURKB, DIAPH1,
TPR, HOMER3, SNRNP40, INTS8, COPG1, MRPL44, PARVB, RBM43, RBM4, MED1, ACTR1A, MRPS22, TUBGCP3, DNAJA1, TRIM21, LRRC40, RPL36, MAP2K7, ANAPC10, RPS11, GATAD2A, SNAPC4, CPSF2, CREBBP, RPF2,
CCT7, API5, DNM1L, LMO7, SRP54, SNRPD3, PRRC2C, MELK, DDX17, NF1, USP48, BTAF1, TAF9, TUBA1C, DDX19B, DPF2, CGN, TRMT1L, FEN1, KANSL1, IPO7, CHEK1, SRSF3, CCT3, EIF2S2,
MRPS31, CHERP, EXOC2, TWF1, STK24, RFC4, ACTL6A, PSMD9, PSMB1, BZW1, UBR5, DRG1, LAD1, SEH1L, NR2F2, DSP, PSMD3, THRAP3, RACGAP1, HUWE1, NCOR2, NFKB2, ZC3HC1, CHD3, PWP1,
NCAPD2, NR2F6, RB1, BRD8, PAXIP1, CTNND1, SMTN, NR2C2, RBM45, MYLK2, NBN, MAD2L1, SNRPA1, SENP3, GPS2, DTYMK, ACAD11, ARCN1, LMNA, YBX3, RAD50, AP1B1, POGZ, SIPA1L2, NUDC,
ARGLU1, DDX21, INTS12, RBM47, GNB3, CHD1L, PARP4, PRP4K, STAG2, LIMS1, EIF4A1, MLH1, PSMA3, NUP93, RXRB, PSMB8, SMC2, RPS16, DCTN1, MYO3B, EEF1A1, CHD7, MRPS9, ATR, RPL32,
TBL1XR1, SRSF4, LYAR, SEC23B, EIF3L, PRDX3, SMARCA2, HNRNPR, TRUB1, SUGT1, HNRNPK, GOLGA4, CSTPP1, NUP153, NUDT21, PPP1CA, SNRNP70, SMAD2, RPL8, HSP90AA1, H1-2, RANGAP1, RIF1, UBE2Q1, MORF4L2,
RPL29, PAGR1, TANC2, INTS6, LAS1L, OXSR1, SMAD3, SMN2, THOC6, PCBP1, RMDN3, RPS4X, BCLAF1, TNPO1, WAPL, PDLIM7, PSMB3, SPTBN1, CNOT10, PSMD8, NUP107, SRSF1, NRIP1, GSDME, HCFC2,
ZBTB7C, TUBGCP4, MED23, WDR5, AP2A1, TMOD3, RNF17, NFIC, DHX8, SYNGAP1, SCN1A, PPP2R1A, NCBP1, HSP90B1, RPL19, AFG2B, OLA1, TUBG1, XRCC6, EIF5B, NELFCD, TPX2, HIC2, RBMXL2, KPNA1,
PLRG1, ARF5, PRKAG1, YTHDC2, DDX6, TUBA3C, TUBB, ECT2, RBM25, ERCC6L, PSMD1, CSK, PSMD5, IPO5, SPTAN1, DEPDC7, MIDEAS, RPS13, ASB2, HSPA6, RPL7A, EXOC7, SIN3A, XRN2, ANAPC15,
SHOC2, ANAPC11, COPS2, DIAPH3, RFX1, LRWD1, ILF3, UPF2, CDC27, KHDRBS1, SNRPA, KMT2D, EXOC3, EIF4G2, NIPBL, MLKL, PSMD4, HAUS7, USP39, BCL7C, VPS51, PRPF40A, TARDBP, NUP155, SNRPD1,
NSL1, MDN1, WDR18, HR, CDH1, ARFIP1, RFX5, TCP1, MAD1L1, DLGAP4, EHD1, CPSF3, TAOK1, NOLC1, TRIM28, TAF1, MAP7, DHX9, ADNP, TRIP13, KPNB1, HP1BP3, SF3B4, RPL23A, PUM2,
ANAPC4, CLINT1, MAGEE2, PSMD7, HOMER1, FERMT1, U2SURP, PLEC, EIF3I, USP24, SMARCA5, GULP1, UBA5, ANXA7, SRP72, EIF2B4, COPS3, ANAPC5, BUB3, PABPC1L, COPB2, EIF3H, NEK2, FAF1, MRPS5,
GCN1, PSMD11, SF3B2, MATR3, PSMD2, CPSF1, CWC15, FMR1, EPB41L3, NDC80, HLTF, NUF2, MED13, TCOF1, TUBA4A, SHROOM3, GNAS, PSME3, LRRC1, ITPK1, PFKP, FLNC, EIF3E, DDX19A, RPL17,
CUL1, THOC2, PSME4, HBS1L, CWC27, EXOC5, ELAVL1, IPO9, EIF2D, ACTN3, YY1, PRKRA, SEC23A, RBM14, MDC1, EHD4, KIFBP, MIS12, RANBP2, USO1, HNRNPA0, PARVA, BRD4, INTS3, NCAPH,
HSPA8, PIK3R4, SMARCB1, MED24, PSMC3, PTBP2, RPL7, FUS, PABPC1, GTF2I, PPP2R1B, TUBB1, TRIM33, PSMB9, RFC3, CLASP1, GSPT1, DNAJC13, PICALM, HNRNPF, STAB1, SMC3, GNL3, DDX42, CARD10,
GTF3C4, RBMX, ILF2, MYL6, MED12, RPL18A, RPS6KA4, UBE2M, MSH2, EPB41L5, CPNE3, EPPK1, LARP1, HSPA9, PAK1, EIF4A2, MRPS2, UBE2N, CNN1, RPL36AL, KIF4A, UBL4A, SYMPK, EFTUD2, PSMB4,
U2AF2, KATNAL2, ANAPC16, TSG101, RPL3, GTF3C1, CTTN, ANAPC1, RFC2, NONO, MYO1C, WDR62, ETV6, PMF1, PKP3, NELFB, MYH9, TIAL1, RPL23, APC2, RBM10, SND1, PSMD6, SETX, EP300,
CAND1, THAP1, DDX50, HEATR4, CAPZA1, NOP56, ASAH1, PCBP2, UCHL5, COPG2, EXOC4, HSPB1, CDK1, VASP, ENAH, PTCD3, PSMB10, RPL3L, HECW2, MYC, DNM2, ZNF326, IK, ARPC2, FAM120A,
PROSER2, VPS33B, ZWINT, RNF130, MSH6, CDC26, RTCB, CHD8, SCRIB, DDX47, SMCHD1, WDR33, PURA, DIDO1, RNF32-DT, PSMD12, ORC2, PTTG1, SPC25, GOLGA3, SF3B1, SNRPE, MARK2, PSMB7, HIP1R,
BLM, FUBP1, SRRM1, BZW2, EIF2S1, U2AF1, PABPC5, CPSF6, MAP2K3, ACIN1, RNF2, SREK1, PCF11, PRDX4, DOCK5, SRSF5, COPS6, HSPA12A, PRPF19, GEMIN6, BRIX1, ABCF1, TUBB4B, BRD7, EIF3G,
CCDC106, RPS27L, KNL1, SSR1, TNFAIP2, ACTB, DHX15, IQGAP1, CDKN1A, SUPV3L1, SUPT16H, SRRM2, ELP1, SEPTIN9, CPSF4, RBM15, MPP2, SRSF11, SCAF8, HNRNPA2B1, PSMD13, SNX2, RPS7, SPC24, NACC1,
AKAP9, NCOR1, GTPBP1, MYO15B, DDX1, FLG, RBM17, RAVER1, EEF1A2, ANXA11, MVP, PCNT, RPL12, PSMB2, SRSF2, CLP1, RALY, PSMD14, CDK12, PUF60, ATRX, XRCC5, INTS1, SSUH2, CNOT1,
DYNC1LI1, MORF4L1, PSMC2, BABAM1, SKIL, ACACA, CDKN1B, NUCLEOLIN, PSMD10, POLR3E, HNRNPU, ANAPC2, NUP37, NCAPG, BUB1B, DDX5, EDC4, MAGED2, VIM, TAF12, UMPS, WRNIP1, PRPH, EEFSEC, ANAPC7,
ERAL1, SFI1, KDM1A, FTSJ3, ESR1, RFC5, APBB1IP, UBE2D1, MED14, EXOSC6, POLD1, NIBAN2, HCFC1, COPS5, RPS4Y1, PRPF31, ATG2A, FAM199X, RPL31, TLN2, HNRNPM, PTBP3, PSMB5, HELLS, BICD1,
GMPS, CCT2, MRE11, CCAR1, SNW1, FIP1L1, ARHGEF2, GEMIN4, SMARCC2, DDB1, KIF2C, KIF27, MTREX, SMARCC1, DAB2, RPS6KB2, SRP19, TRRAP, BAZ1A, CCT5, KIF21A, SPRR1B, CLCF1, HDAC2, SF3A3,
CCT6A, PBRM1, PSTPIP2, MAP2K4, VPS36, SHC1, EXOC1, MACF1, HNRNPD, PHF8, LUC7L2, PDCD6IP, PSMC6, LRRC47, GFAP, RPS6, CLASP2, POLR1C, FBXO5, CDK9, POLR2A, RUVBL1, BCAS2, CNOT12, PPFIA1,
RING1, RPS26, DOCK2

Set: CDC16
cell division cycle 16. This gene encodes a component protein of the APC complex, which is composed of eight proteins and functions as a protein ubiquitin ligase. The APC complex is a cyclin degradation system that governs exit from mitosis. Each component protein of the APC complex is highly conserved among eukaryotic organisms. This protein and two other APC complex proteins, CDC23 and CDC27, contain a tetratricopeptide repeat (TPR), a protein domain that may be involved in protein-protein interaction. Multiple alternatively spliced variants, encoding the same protein, have been identified. [provided by RefSeq, Jul 2008] (NCBI Entrez Gene Database, 8881)
Link: http://www.ncbi.nlm.nih.gov/gene/8881
